Organism: Candida dubliniensis CD36
Source: Gene Ontology annotations
Aspect: biological process
Evidence codes: IEA electronic annotation

Genes annotated directly (1):
- TSC2 (Tsc2p): acts upstream of or within, IEA

Further genes annotated to more specific terms (14):
- BUB2 (Bub2p)
- RTS1 (protein phosphatase 2A regulatory subunit)
- GEA2 (Arf family guanine nucleotide exchange factor)
- CD36_73140 (Arf family guanine nucleotide exchange factor)
- CDC28 (cyclin-dependent serine/threonine-protein kinase)
- SEC7 (Arf family guanine nucleotide exchange factor)
- MOB1 (Mob1p)
- CDC55 (protein phosphatase 2A regulatory subunit)
- PDE2 (3',5'-cyclic-nucleotide phosphodiesterase)
- CD36_60210 (ubiquitin-conjugating protein)
- PDE1 (3',5'-cyclic-nucleotide phosphodiesterase PDE1)
- CDC14 (phosphoprotein phosphatase)
- CDC5 (polo kinase)
- TPD3 (protein phosphatase 2A structural subunit)

GO term: regulation of small GTPase mediated signal transduction
Any process that modulates the frequency, rate or extent of small GTPase mediated signal transduction.
Identifier: GO:0051056
Synonyms: regulation of small GTPase-mediated signal transduction
Parent terms: is a regulation of intracellular signal transduction
Regulates: regulates small GTPase-mediated signal transduction
Child terms with annotated genes: regulation of septation initiation signaling (9); regulation of ARF protein signal transduction (3); regulation of Ras protein signal transduction (2); positive regulation of small GTPase mediated signal transduction (4); negative regulation of small GTPase mediated signal transduction (7)
